# Paresis

Organism: Homo sapiens
Source: Harmonizome dataset CTD Gene-Disease Associations
Set type: disease
Association: gene-disease associations by manual literature curation
Measurement: association by literature curation

partial loss of power of voluntary movement in a muscle through injury or disease of it or its nerve supply (Mammalian Phenotype Ontology, MP_0000754)

Genes (380):
BCHE, PLAT, CASP3, CAT, TNF, IL6, BAX, ABCB1, CYP3A4, CXCL8, BCL2, JUN, MAPK3, CCL2, MAPK1, CDKN1A, FOS, TP53, EGR1, DUSP1, FAS, GSK3B, IL2, F2, RELA,
IFNG, GAD1, VCAM1, FGF2, IL1A, NFKB1, BCL2L1, PRL, IL4, ABCC2, NOS2, BDNF, IL1B, KCNH2, NFKBIA, CTSL, CD44, AKT1, TIMP1, S100A9, IL10, NR3C1, PRKCB, PARP1, FN1,
MAPK8, CALB1, NPY, SERPINE1, G6PD, ABCC3, CCL5, MCL1, CASP9, MPO, FOSB, AGT, ICAM1, FOSL1, LHB, SOD2, COL1A1, CDK5, FOSL2, THBS1, ATF3, TGFB1, CRH, CREB1, JUNB,
ABCC1, POMC, MYC, HMOX1, SOD1, FASLG, SLC22A2, PDE4B, IGF1, MMP13, NR1I2, VEGFA, E2F1, DDIT3, ALDH1A1, SLC2A3, HINT1, CCNE1, EGR3, MMP9, CASP8, REN, SELL, CDK2, CYP1A2,
S100A8, PENK, MME, CYP2C9, PTGS2, SERPINC1, AIF1L, EDN1, GAPDH, ARL6IP5, SRGN, RRM2, CTNNB1, EDNRB, TFRC, SPP1, TUBA4A, SGK1, CXCR4, F3, MMP2, ERBB2, CTSB, CDKN1B, CDK4,
IL2RA, FOXO1, TAC1, TNFSF10, ID2, CXCL10, FGA, NRP1, CCNB1, MMP3, TFPI2, TFPI, TNFRSF10B, CCNA2, PRKCD, TAGLN, ABCC4, CHRNB2, APP, CHRNA3, AVP, DHFR, EGR2, NR4A1, CSF2,
MAPK14, HIF1A, PLEKHG1, TRPV1, ADRB2, HSPD1, ABCA1, LDLR, PER1, LBP, PDGFB, CALR, GSTP1, BNIP3, TNFSF11, RGS2, CHRNA4, CCND1, CRP, RGS4, UBC, SDC4, BBC3, MMP1, ADRB1,
LMO7, DUSP6, IL5, NPPB, CYP2C19, HAND2, PLCXD1, APOE, TMPO, ATF6, CLU, VIM, CCNB2, PPP1R1B, INHBE, MAP3K7, GSK3A, GSTO1, ALB, DRD1, S100B, CAMK2A, VDR, ODC1, PDYN,
SLC22A3, SELE, CNR1, NUPR1, ABCG2, GLDC, TRIM2, OSBPL10, XBP1, CDH1, DHCR24, WNK3, HGF, SP1, BTG2, HMGCS1, S100A4, ATM, CYP17A1, SCARB1, ADORA2A, MAPK9, GAD2, GSTM1, STRIP2,
CCL3, EFNB3, DOK4, DRD2, NINJ1, DEPP1, SERPINA3, CYP2D6, POLA1, WIPI1, CYP1A1, GNG2, GNAI2, TYMS, PTPRA, FKBP5, PLLP, IL3, MTHFR, BMP4, PPP5C, FDFT1, RELN, INS, PDK4,
COL6A1, GPX1, IGFBP5, RGS8, NR0B2, LOX, PRNP, TNFRSF1A, CHRM5, MMP10, PDE10A, SC5D, TYK2, PPARD, SLC17A6, TRH, SRI, MAP2K1, NGF, MKI67, SLC2A1, VCAN, HSPA8, TENT5C, CCN2,
PRKCE, ITGA5, CYP11A1, EGFR, PPP3CA, TNFRSF11B, H2AX, BAD, FOLR1, GPM6A, LRBA, ANXA2, EPHX2, TLR4, TYMP, PRC1, KPNA2, BIRC5, RAC1, ADAM19, ACHE, COL18A1, NRN1, XDH, ABCA5,
MAP2K2, GSR, GADD45A, CCR5, SREBF1, PLP1, CFLAR, ST3GAL6, CYP3A5, GABRB2, UGCG, XIAP, ITGAM, MAP2, ASS1, NUDT4, CCND3, HERPUD1, ADAMTS1, SOS1, LBH, STC2, MMP7, B4GALT1, PPP1R15A,
COL3A1, HSPA5, IL1RN, HSPA1B, OPRM1, CHRNA7, BRCA1, CD55, GJB2, PLG, PLPP3, GPNMB, ABCG1, EIF4EBP1, TH, SYT9, HSPA1A, DKK1, RB1, CYC1, SULF1, PDCD5, NPR1, DPYSL3, CRYAB,
POR, SNCA, TGFBR1, IKBKB, VGF, NFATC3, ITGAL, NFE2L1, SERPINH1, NCAN, LRRFIP1, ADCY7, SLC44A5, CYCS, PLAUR, ACTA2, RAPGEF4, MT-CO1, CX3CL1, LTF, CDKN2C, LCN2, RUNX3, COL7A1, TFAP2A,
RIPK2, TGFBR3, AK3, MAPT, CBLN1

Link: http://ctdbase.org/detail.go?type=disease&acc=MESH:D010291
